Organism: Rattus norvegicus
Source: Alliance of Genome Resources disease annotations
Evidence codes: IEA electronic annotation

Associated genes (1):
- Umod (uromodulin): implicated via orthology, IEA based on Umod (Mmu)

Further genes annotated to more specific terms (5):
Sec61a1, Hnf1b, Ren, Muc1, Apoa4

Disease: autosomal dominant tubulointerstitial kidney disease
A kidney disease that is characterized by normal urinalysis and slowly progressive chronic kidney disease, usually first noted in the teen years and progressing to end-stage renal disease between the third and seventh decades.
Identifier: DOID:0060062
Synonyms: ADTKD; familial juvenile hyperuricemic nephropathy; FJHN; GCKD; glomerulocystic kidney disease; hereditary interstitial kidney disease
Parent terms: is a autosomal dominant disease; is a hyperuricemia; is a kidney disease
Child terms with annotated genes: autosomal dominant tubulointerstitial kidney disease 2 (1); autosomal dominant tubulointerstitial kidney disease 4 (1); autosomal dominant tubulointerstitial kidney disease 5 (1); autosomal dominant tubulointerstitial kidney disease 6 (1); autosomal dominant tubulointerstitial kidney disease 1 (1); renal cysts and diabetes syndrome (1)
